# CRX-20693478-ADULT_RETINA-MOUSE

Organism: Mus musculus (genes given as human orthologs)
Source: Harmonizome dataset ChEA Transcription Factor Binding Site Profiles
Set type: transcription factor binding site profile
Association: gene-transcription factor binding site profile associations from low-throughput or high-throughput transcription factor functional studies
Measurement: association by data aggregation

Genes (651):
AAK1, ABHD17A, ABLIM3, ACADVL, ACSL6, ACY1, ADAR, ADCY2, ADD2, AFAP1L1, AFF4, AIPL1, AKAP1, ALDH9A1, ALMS1, ALOX15B, ALOXE3, AMOTL1, ANKFN1, ANKH, ANKHD1, ANKRD33B, ANKRD53, ANO10, ANP32E,
ANXA6, AP1B1, AP3B2, APC, APEH, APEX2, APH1A, APLF, APOE, APP, ARAF, ARAP3, ARHGAP26, ARHGAP35, ARHGAP4, ARHGEF2, ARNT, ASCC2, ASPRV1, ATG12, ATP1B2, ATP5MJ, ATP5PF, ATRIP, B3GNT2,
B4GALT3, BACH1, BCAS3, BCL6B, BORCS6, BRD8, C15orf40, C1orf74, C2orf42, C2orf81, C3orf18, CA13, CA2, CACNA1D, CACNA1F, CADM3, CADM4, CALB1, CALM1, CAMK1G, CAMK4, CAMLG, CASQ1, CASZ1, CCDC117,
CCDC12, CCDC157, CCDC190, CCNQ, CCP110, CCR2, CCR9, CCT4, CCT5, CCT7, CD177, CD48, CDC23, CDC25C, CDC42SE2, CDKL5, CDO1, CDR2, CELF3, CELSR3, CEP120, CEP57, CFAP126, CHEK2, CHN2,
CHORDC1, CHRNB1, CHSY3, CIBAR1, CLPTM1, CLPTM1L, CLTC, CNGB3, CNOT8, CNRIP1, COIL, COMMD1, COMMD10, COQ3, CRP, CRTC2, CSPG4, CSPG5, CTNNA1, CTNNA3, CTNNBIP1, CTNND2, CTSS, CUEDC1, CWC15,
CYB561D2, CYB5D1, CYP26B1, DACT3, DAG1, DAP3, DCAF1, DCAF4, DCAF8, DCP2, DCTN1, DCTN4, DCTN5, DCUN1D3, DEDD, DEPDC5, DERL2, DGKE, DGUOK, DHRS3, DHX30, DHX40, DIAPH1, DLG4, DMD,
DNAAF10, DNAH2, DNAH5, DNAJC12, DNAJC18, DPYSL3, DRAXIN, DRG1, DTWD2, DUSP23, DUSP7, DVL2, DYNLL2, EFNA5, EGR1, EHBP1, EIF4A1, EIF5A, ELK1, ELP6, ENDOD1, ENSA, EPB41L4A, ERCC1, ERCC2,
ERN2, ETAA1, ETHE1, ETV3, EXOC6B, EXOSC10, EXOSC7, FAM114A2, FAM161A, FAM170A, FAM53C, FAM76B, FAM78B, FAT3, FAXC, FBN2, FBXO2, FBXO39, FBXO46, FBXO48, FCER1G, FCGR1A, FER, FKBP14, FLAD1,
FMR1NB, FSTL4, FTMT, FXR2, FYCO1, G3BP1, GABARAP, GALNT10, GARS1, GBA1, GDPD1, GEM, GEMIN5, GEMIN8, GGCT, GM2A, GMCL1, GNAT1, GNL3L, GNS, GOLPH3L, GPM6A, GPM6B, GPS2, GRIA1,
GRIK1, GRIP1, GUCY2EP, H3C6, H6PD, HAND1, HARS1, HARS2, HAX1, HDAC6, HEMK2, HERC4, HES7, HHAT, HIF3A, HK2, HMGXB3, HMOX1, HOMER2, HPS4, HS3ST2, HSCB, HSPA9, HTRA2, HUWE1,
IFRD2, IGSF8, IGSF9, IK, IKBKG, IL17B, IL5, IL6R, ILF2, IMPDH2, INMT, INO80B, INTS3, IP6K1, IP6K2, IQGAP3, IRF1, IRF2BP1, IRGQ, IRX1, IRX2, IRX4, ISX, JADE2, JAKMIP1,
JAM2, KCNH1, KCNJ10, KCNN2, KCNN3, KDM3B, KDM5C, KDM6B, KHDC4, KIAA0753, KICS2, KIF1B, KIF9, KIRREL1, KLHDC8B, KLHL18, KNOP1, KREMEN1, KRT18, KRTCAP2, LARGE1, LARS1, LARS2, LDAF1, LEMD3,
LGALSL, LIMK2, LMNA, LMNB1, LPCAT1, LRRC2, LRRC52, LRRTM2, LTN1, LYRM7, M1AP, MAD2L2, MAML2, MATR3, MCC, MCF2, MCL1, MDH1, MECP2, MED17, MEGF10, MEIS1, MESD, METTL2A, METTL9,
MEX3B, MFAP3, MGST3, MID1, MIIP, MINAR2, MINDY4, MMP16, MORC2, MPDU1, MPHOSPH10, MPP1, MRC2, MRPL22, MRPL24, MRPL36, MRPL39, MRPL9, MRPS23, MSI2, MST1R, MTFP1, MTHFR, MTOR, MXD1,
MYO10, NAA38, NAXE, NDFIP1, NDST1, NDUFS2, NDUFS6, NECTIN4, NEFH, NEIL3, NEURL4, NEUROG1, NF2, NICN1, NIT1, NKTR, NME5, NME6, NMUR2, NOMO1, NOTO, NREP, NUF2, NUP88, NYX,
OFD1, OLFML2B, OPA3, OPN1MW, OR10J1, OR6S1, OSBP2, OSGEP, OSGIN2, OTUD5, OTUD6B, OTUD7B, OTULIN, OTULINL, P4HTM, PAPOLG, PBRM1, PBX1, PCBP4, PCDH1, PCDHAC2, PCDHGC3, PCGF1, PCYOX1L, PDE6A,
PDE8A, PDPN, PEA15, PELI1, PER1, PES1, PEX14, PFDN1, PFKFB4, PGD, PHF23, PHF8, PI4KB, PIK3C3, PIP4P1, PIP5K1A, PISD, PITX1, PKLR, PLEK, PLEKHO1, PLK1, PLXNA2, PNCK, PNISR,
PNO1, POC1A, POLR1G, POLR2A, POMGNT2, POU4F3, PPARGC1B, PPEF1, PPM1D, PPM1E, PPM1H, PPM1N, PPP1R13L, PPP1R37, PPP2CA, PPP2R2B, PRCC, PRELID2, PRKAB2, PRKAR2A, PRPF3, PRR11, PRR16, PRUNE1, PSD2,
PSMD4, PTH1R, PTMA, PTPN23, PUS10, QRICH1, RAB38, RAB39B, RAD51C, RAD54L2, RAI2, RALYL, RANGRF, RAPGEF6, RBFOX2, RBIS, REEP2, RERE, RETREG1, RHOA, RIIAD1, RIPK2, RIT2, RNASE12, RNASE4,
RNASE9, RNF115, RNF123, RNF126, RNF185, RNF43, RNFT1, ROPN1L, RPS14, RPS15A, RPS6KB1, RRP9, RS1, RUMY1, RXRG, RXYLT1, S100A16, S100A3, SACM1L, SAP30L, SAR1B, SAXO2, SCAMP3, SCAP, SCML2,
SCNN1G, SCPEP1, SCRN1, SEC11A, SEC14L2, SEC22C, SEC24A, SEMA3B, SEMA3F, SEMA4A, SEMA6A, SEMA6C, SERTAD2, SERTAD4, SESN3, SEZ6L, SFI1, SHROOM2, SIL1, SIRT1, SKA2, SLC12A2, SLC1A4, SLC25A33, SLC25A44,
SLC25A46, SLC26A2, SLC27A6, SLC36A2, SLC36A4, SLC4A9, SLC6A3, SLC9A7, SLITRK2, SMAD5, SMARCC1, SMC1A, SMG8, SMG9, SMTN, SNAPIN, SNRK, SNRNP27, SNRPG, SOX15, SPARC, SPCS3, SPMIP10, SPOCK1, SPSB1,
SRD5A1, SRFBP1, SRGAP1, SS18L2, SSR2, SSR4, STIMATE, STK32B, STX18, SYN3, SYP, SYT14, SYT4, TAS2R1, TBK1, TBL1X, TBX4, TCERG1, TCN2, TCTA, TDRKH, TEKT1, TENT4A, TEX14, TEX261,
TFE3, THEM4, THEM5, THOC5, THUMPD1, TIMCC, TLX2, TMC3, TMCO1, TMEM107, TMEM115, TMEM17, TMEM201, TMEM232, TMEM256, TMEM42, TNFSF13, TOMM40, TOMM40L, TP53, TPST2, TRAF3IP3, TRAIP, TRAPPC1, TRIM25,
TRIM36, TRIO, TRPC7, TSACC, TSPOAP1, TUFT1, TUSC2, TXLNG, UBE2B, UBE4B, UBTFL1, UFC1, UGP2, UHMK1, UQCRC1, UQCRQ, USP32, USP4, VBP1, VEGFC, VIRMA, VMP1, VPS35L, VPS45, VPS72,
WBP1, WDPCP, WDR17, WDR55, WDR6, WFS1, WNT8A, WRAP53, XBP1, XCR1, XPO1, XPOT, XTBD1, YBX2, YIPF5, YPEL2, ZBTB4, ZBTB7B, ZIC3, ZMAT5, ZNF112, ZNF180, ZNF235, ZNF428, ZNF608,
ZNF622

Study: PMID:20693478
